# PMC5769625 F2

Organism: Homo sapiens
Source: Enrichr library PFOCR Pathways 2023
Set type: genes read from a pathway figure of a published paper
Resource: https://pfocr.wikipathways.org/

Genes (17):
- APC (APC regulator of Wnt signaling pathway)
- BMP4 (bone morphogenetic protein 4)
- CTCF (CCCTC-binding factor)
- EED (embryonic ectoderm development)
- EZH1 (enhancer of zeste 1 polycomb repressive complex 2 subunit)
- EZH2 (enhancer of zeste 2 polycomb repressive complex 2 subunit)
- FGF2 (fibroblast growth factor 2)
- FOXP1 (forkhead box P1)
- GRB2 (growth factor receptor bound protein 2)
- IGF1 (insulin like growth factor 1)
- NANOG (Nanog homeobox)
- PRDM14 (PR/SET domain 14)
- SMAD2 (SMAD family member 2)
- SMAD3 (SMAD family member 3)
- SON (SON DNA and RNA binding protein)
- SOX2 (SRY-box transcription factor 2)
- SUZ12 (SUZ12 polycomb repressive complex 2 subunit)

Study: PMC5769625
